Organism: Gallus gallus
Source: miEAA, miRBase Seed family mature

microRNAs (1):
- gga-miR-1694

microRNA set: GAGGACG
